Organism: Homo sapiens
Source: DSigDB
Evidence: text mining of abstracts

Genes named with it (30):
- SLC7A1 (solute carrier family 7 member 1): PMID 21112820, 23010479, 21476211, 22674795, 24154619, 21667019
- CASP9 (caspase 9): PMID 22926545, 25072850, 19889614, 23675643, 22914566, 23959101
- LEP (leptin): PMID 23265465, 21557739, 22607577, 20732799, 21157426, 23678422
- CYGB (cytoglobin): PMID 24705463, 24549766, 19845003, 22697884, 23467013, 23474968
- EPHB2 (EPH receptor B2): PMID 21420483, 22931352, 22126297, 18955325, 20668305
- PRG4 (proteoglycan 4): PMID 21314363, 21314363, 22659465, 24793811, 24793811, 24383450
- BCL2 (BCL2 apoptosis regulator): PMID 22091435, 22091435, 20574927, 22926545, 24513878, 20487199
- BRCA1 (BRCA1 DNA repair associated): PMID 20574927, 23414320, 22339411, 22126297, 20668305, 20127002
- CBX8 (chromobox 8): PMID 23417033, 20309614, 24641702, 22021684, 22126297
- BBS9 (Bardet-Biedl syndrome 9): PMID 20580512, 21112820, 24115152, 22594567, 20034859, 24282927
- TAS2R62P (taste 2 receptor member 62, pseudogene): PMID 22339411, 22126297, 22188665, 20127002, 22217331
- CBL (Cbl proto-oncogene): PMID 21288452, 22521773, 24343975, 22228950, 21946955, 21946955
- ESR1 (estrogen receptor 1): PMID 23268192, 23805827, 23875777, 22088592, 20192844, 22629415
- PGR (progesterone receptor): PMID 20661825, 22811025, 20669983, 20821227, 19570671, 23982890
- NFKB2 (nuclear factor kappa B subunit 2): PMID 23042672, 24769130, 20404023, 20404023, 20142789
- AKR1B1 (aldo-keto reductase family 1 member B): PMID 20803118, 22993077, 20436506, 23982890, 22228950, 22906103
- EREG (epiregulin): PMID 20505512, 20505512, 22835656, 20192844, 22366740, 22253418
- MMP9 (matrix metallopeptidase 9): PMID 22798715, 23568763, 24248634, 24248634, 23791815, 21054849
- CYP2B6 (cytochrome P450 family 2 subfamily B member 6): PMID 24549766, 23467013, 23780920, 23695494, 23474968
- PNPLA3 (patatin like domain 3, 1-acylglycerol-3-phosphate O-acyltransferase): PMID 21557739, 22607577, 23109410, 20732799, 21157426, 24343975
- CEACAM1 (CEA cell adhesion molecule 1): PMID 21194940, 19859640, 21803835, 22878391, 25061730, 22289672
- ABCG2 (ATP binding cassette subfamily G member 2 (JR blood group)): PMID 20460823, 24200780, 20607366, 20607366, 23083838, 23083838
- INS (insulin): PMID 21637922, 22607577, 24445037, 24381220, 24225450, 20732799
- IL6 (interleukin 6): PMID 22607577, 22607577, 23771500, 22573480, 21972936, 21972936
- CYP21A2 (cytochrome P450 family 21 subfamily A member 2): PMID 24622837, 24622837, 23568977, 24875446, 23370353
- ESR2 (estrogen receptor 2): PMID 22253418, 20164315, 20043933, 22580036, 20433925, 20433925
- ABCA1 (ATP binding cassette subfamily A member 1): PMID 21420483, 22931352, 20554919, 21039998, 24859791
- CASP3 (caspase 3): PMID 22091435, 22926545, 23227466, 21268069, 20832831, 24513878
- TNF (tumor necrosis factor): PMID 21420483, 23109410, 22871233, 20732799, 22125674, 21157426
- CDT1 (chromatin licensing and DNA replication factor 1): PMID 21842308, 24200780, 21934030, 21934030, 23220561, 24476214

Compound: daidzein
